Gene set: PMC2533023__F5
Species: Homo sapiens
Database: Harmonizome dataset PFOCR Pathway Figure Associations 2023
Description: Response of A549 cells exposed to crocidolite (Pathway Figure Optical Character Recognition, )
Study: PMC2533023
Link: https://pfocr.wikipathways.org/figures/PMC2533023__F5.html
Set type: pathway

Genes (73):
RGS2, PTGS2, MYC, SOD2, VGF, CITED2, STX1A, TNFRSF10B, STC2, PTHLH, E2F1, STX3, IL6, LYST, PPP1R15A, GREM1, CXCL2, PLAUR, JUN, HLTF, ING1, ADM, TIPARP, LATS2, SPHK1,
GADD45B, TNF, VEGFC, PLAU, BTG1, NR4A2, GDF15, SOCS3, FST, AHR, TNFAIP3, NTRK3, PTEN, PEA15, CCN2, DUSP6, RARA, FN1, ITGAD, LIMA1, BCL6, NEDD4L, TRIB1, GEM, THRA,
IL11, KLF6, RUNX2, SMARCA4, CXCL3, MAP2K6, GADD45A, FOXD1, HSPA6, PIM3, SOCS2, ATF3, LIG4, BIRC3, BCL2L11, DDIT3, HSPA1B, RND3, HRK, IRAK2, KLF4, TFAP2C, TNFRSF12A
